Organism: Sus scrofa
Source: Gene Ontology annotations
Aspect: molecular function
Evidence codes: IBA biological aspect of ancestor; IEA electronic annotation

Genes annotated directly (1):
- MTO1 (mitochondrial tRNA translation optimization 1): contributes to, IBA; IEA

GO term: tRNA 5-taurinomethyluridine synthase activity
Catalysis of the reaction: 5,10-methylenetetrahydrofolate + taurine + GTP + H2O + uridine34 in tRNA + A = 7,8-dihydrofolate + GDP + phosphate + 5-taurinomethyluridine34 in tRNA + H+ + AH2.
Identifier: GO:0160236
Parent terms: is a transferase activity; is a catalytic activity, acting on a tRNA
